Transcription factor: MYC (MYC proto-oncogene, bHLH transcription factor) (part 1 of 5)
Species: Homo sapiens
Database: TFLink, small-scale evidence

Targets (895):
- GINS1: chromatin immunoprecipitation assay, inferred by curator [GTRD, ReMap, TRED]; PMID 29126285, 27924024, 17202159
- GATA1 (GATA binding protein 1): chromatin immunoprecipitation assay, inferred by curator [GTRD, ReMap, TRRUST]; PMID 27924024, 29087512, 29126285, 18838534
- AMD1: chromatin immunoprecipitation assay, inferred by curator [GTRD, HTRI, ReMap, TRED]; PMID 29126285, 12695333, 27924024, 17202159, 22900683
- LSP1: chromatin immunoprecipitation assay, inferred by curator [GTRD, ReMap, TRED]; PMID 29126285, 27924024, 17202159
- HOXD3: chromatin immunoprecipitation assay, inferred by curator [GTRD, HTRI, ReMap, TRED]; PMID 29126285, 12747840, 27924024, 17202159, 22900683
- SUPT5H: chromatin immunoprecipitation assay, inferred by curator [GTRD, ReMap, TRED]; PMID 29126285, 27924024, 17202159
- ENO2: chromatin immunoprecipitation assay, inferred by curator [GTRD, ReMap, TRED]; PMID 29126285, 27924024, 17202159
- HSPA9: chromatin immunoprecipitation assay, inferred by curator [GTRD, ReMap, TFactS_via_DoRothea, TRED]; PMID 29126285, 11983916, 22761861, 27924024, 17202159
- SRP54: chromatin immunoprecipitation assay, inferred by curator [GTRD, ReMap, TRED]; PMID 29126285, 27924024, 17202159
- H6PD: chromatin immunoprecipitation assay, inferred by curator [GTRD, ReMap, TRED]; PMID 29126285, 27924024, 17202159
- NRAS: chromatin immunoprecipitation assay, inferred by curator [GTRD, HTRI, ReMap, TRED]; PMID 29126285, 12695333, 27924024, 17202159, 22900683
- ESD: chromatin immunoprecipitation assay, inferred by curator [GTRD, HTRI, ReMap, TRED]; PMID 29126285, 12747840, 27924024, 17202159, 22900683
- SLC1A4: chromatin immunoprecipitation assay, inferred by curator [GTRD, ReMap, TRED]; PMID 29126285, 27924024, 17202159
- THRAP3: chromatin immunoprecipitation assay, inferred by curator [GTRD, HTRI, ReMap, TFactS_via_DoRothea, TRED]; PMID 12808131, 29126285, 12747840, 22761861, 27924024, 17202159 and 1 more
- ZNF593: chromatin immunoprecipitation assay, inferred by curator [GTRD, ReMap, TRED]; PMID 29126285, 27924024, 17202159
- CYB561D2: chromatin immunoprecipitation assay, inferred by curator [GTRD, ReMap, TRED]; PMID 29126285, 27924024, 17202159
- SAP30 (Sin3A associated protein 30): chromatin immunoprecipitation assay, inferred by curator [GTRD, ReMap, TRED]; PMID 29126285, 27924024, 17202159
- FASLG: chromatin immunoprecipitation assay, inferred by curator [GTRD, TFactS_via_DoRothea, TRED, TRRUST]; PMID 14563113, 12655294, 22761861, 27924024, 17202159, 29087512 and 2 more
- GCLC: chromatin immunoprecipitation assay, inferred by curator [GTRD, ReMap, TRED]; PMID 29126285, 27924024, 17202159
- DFFB: chromatin immunoprecipitation assay, inferred by curator [GTRD, ReMap, TRED, TRRUST]; PMID 29126285, 27924024, 10931841, 17202159, 29087512, 17706770
- PTGER2: chromatin immunoprecipitation assay, inferred by curator [GTRD, HTRI, ReMap, TRED]; PMID 29126285, 12695333, 27924024, 17202159, 22900683
- ZNF451: chromatin immunoprecipitation assay, inferred by curator [GTRD, HTRI, TRED]; PMID 17202159, 12747840, 27924024, 22900683
- BRCA1: chromatin immunoprecipitation assay, inferred by curator [GTRD, IntAct_via_DoRothEA, ReMap, TFactS_via_DoRothea]; PMID 29126285, 24234451, 11983916, 22761861, 21668996, 27924024
- USPL1: chromatin immunoprecipitation assay, inferred by curator [GTRD, ReMap, TRED]; PMID 29126285, 27924024, 17202159
- POLD4: chromatin immunoprecipitation assay, inferred by curator [GTRD, ReMap, TRED]; PMID 29126285, 27924024, 17202159
- CYTIP: chromatin immunoprecipitation assay, inferred by curator [GTRD, ReMap, TRED]; PMID 29126285, 27924024, 17202159
- PROM1: chromatin immunoprecipitation assay, inferred by curator [GTRD, ReMap, TRRUST]; PMID 29087512, 29126285, 27924024, 22945648
- SART3: chromatin immunoprecipitation assay, inferred by curator [GTRD, ReMap, TRRUST]; PMID 29126285, 29087512, 21447833, 27924024
- EI24: chromatin immunoprecipitation assay, inferred by curator [GTRD, ReMap, TFactS_via_DoRothea]; PMID 22761861, 11983916, 29126285, 27924024
- TFAP4: chromatin immunoprecipitation assay, inferred by curator [GTRD, KEGG_via_DoRothEA, ReMap, TRRUST]; PMID 29126285, 27899662, 19270520, 27924024, 29087512
- HDAC3: chromatin immunoprecipitation assay, inferred by curator [GTRD, HTRI, ReMap, TRED]; PMID 29126285, 12695333, 27924024, 17202159, 22900683
- NACA: chromatin immunoprecipitation assay, inferred by curator [GTRD, ReMap, TRED]; PMID 29126285, 27924024, 17202159
- WNT10B: chromatin immunoprecipitation assay, inferred by curator [GTRD, HTRI, ReMap, TRED]; PMID 29126285, 12747840, 27924024, 17202159, 22900683
- IGF2BP1 (insulin like growth factor 2 mRNA binding protein 1): chromatin immunoprecipitation array, chromatin immunoprecipitation assay, inferred by curator [GTRD, HTRI, ReMap, TRRUST]; PMID 29126285, 21252116, 27924024, 18414489, 29087512, 22900683
- SYPL1: chromatin immunoprecipitation assay, inferred by curator [GTRD, ReMap, TRED]; PMID 29126285, 27924024, 17202159
- EBNA1BP2: chromatin immunoprecipitation assay, inferred by curator [GTRD, ReMap, TRRUST]; PMID 22169551, 29087512, 29126285, 27924024
- CALR: chromatin immunoprecipitation assay, inferred by curator [GTRD, ReMap, TRED]; PMID 29126285, 27924024, 17202159
- PRPS2: chromatin immunoprecipitation assay, inferred by curator [GTRD, ReMap, TRED]; PMID 29126285, 27924024, 17202159
- ATP1A2: chromatin immunoprecipitation assay, inferred by curator [GTRD, HTRI, TRED]; PMID 17202159, 27924024, 12695333, 22900683
- CD79B: chromatin immunoprecipitation assay, inferred by curator [GTRD, HTRI, ReMap, TRED]; PMID 29126285, 12695333, 27924024, 17202159, 22900683
- SLC25A21: chromatin immunoprecipitation assay, inferred by curator [GTRD, TRED]; PMID 27924024, 17202159
- TMPO: chromatin immunoprecipitation assay, inferred by curator [GTRD, ReMap, TRED]; PMID 29126285, 27924024, 17202159
- FKBP4: chromatin immunoprecipitation assay, inferred by curator [GTRD, ReMap, TFactS_via_DoRothea]; PMID 22761861, 29126285, 27924024, 14519204
- BCKDHA: chromatin immunoprecipitation assay, inferred by curator [GTRD, ReMap, TRED]; PMID 29126285, 27924024, 17202159
- GAK: chromatin immunoprecipitation assay, inferred by curator [GTRD, ReMap, TRED]; PMID 29126285, 27924024, 17202159
- GATD3: inferred by curator [TRED]; PMID 17202159
- HAX1: chromatin immunoprecipitation assay, inferred by curator [GTRD, ReMap, TRED]; PMID 29126285, 27924024, 17202159
- NOTCH4: chromatin immunoprecipitation assay, inferred by curator [GTRD, HTRI, ReMap, TRED]; PMID 29126285, 12695333, 27924024, 17202159, 22900683
- PPIA: chromatin immunoprecipitation array, chromatin immunoprecipitation assay, inferred by curator [GTRD, HTRI, ReMap, TRED]; PMID 29126285, 27924024, 18414489, 17202159, 22900683
- NTN3: chromatin immunoprecipitation assay, inferred by curator [GTRD, HTRI, ReMap, TRED]; PMID 29126285, 12695333, 27924024, 17202159, 22900683
- WRN: chromatin immunoprecipitation assay, inferred by curator [GTRD, ORegAnno, ReMap, TRED, TRRUST]; PMID 29126285, 26578589, 27924024, 17202159, 29087512, 12842909
- MRPL13: chromatin immunoprecipitation assay, inferred by curator [GTRD, ReMap, TRED]; PMID 29126285, 27924024, 17202159
- RARB: chromatin immunoprecipitation assay, inferred by curator [GTRD, HTRI, TFactS_via_DoRothea, TRED]; PMID 12695333, 11085504, 22761861, 27924024, 17202159, 22900683
- ACTG1: chromatin immunoprecipitation assay, inferred by curator [GTRD, HTRI, ReMap, TRED]; PMID 29126285, 12695333, 27924024, 17202159, 22900683
- PSME3: chromatin immunoprecipitation assay, inferred by curator [GTRD, ReMap, TRED]; PMID 29126285, 27924024, 17202159
- SLC39A6: chromatin immunoprecipitation assay, inferred by curator [GTRD, ReMap, TRED]; PMID 29126285, 27924024, 17202159
- CNTN2: chromatin immunoprecipitation assay, inferred by curator [GTRD, ReMap, TRED]; PMID 29126285, 27924024, 17202159
- PTPA (protein phosphatase 2 phosphatase activator): chromatin immunoprecipitation assay, inferred by curator [GTRD, HTRI, ReMap, TFactS_via_DoRothea, TRED]; PMID 29126285, 12747840, 22761861, 27924024, 17202159, 22900683
- PIGF: chromatin immunoprecipitation assay, inferred by curator [GTRD, HTRI, ReMap, TRED]; PMID 29126285, 12747840, 27924024, 17202159, 22900683
- MUC1: chromatin immunoprecipitation assay, inferred by curator [GTRD, HTRI, ReMap, TRED]; PMID 29126285, 12695333, 27924024, 17202159, 22900683
- AXIN2: chromatin immunoprecipitation assay, inferred by curator [GTRD, ReMap, TRRUST]; PMID 24299953, 29087512, 29126285, 27924024
- RPL27A: chromatin immunoprecipitation assay, inferred by curator [GTRD, HTRI, ReMap, TRED]; PMID 29126285, 12695333, 27924024, 17202159, 22900683
- NFIL3: chromatin immunoprecipitation assay, inferred by curator [GTRD, HTRI, ReMap, TRED]; PMID 29126285, 12747840, 27924024, 17202159, 22900683
- SEC61B: chromatin immunoprecipitation assay, inferred by curator [GTRD, ReMap, TRED]; PMID 29126285, 27924024, 17202159
- GNS: chromatin immunoprecipitation assay, inferred by curator [GTRD, ReMap, TRED]; PMID 29126285, 27924024, 17202159
- SRM: chromatin immunoprecipitation assay, inferred by curator [GTRD, HTRI, ReMap, TFactS_via_DoRothea, TRED]; PMID 29126285, 11983916, 12695333, 11085504, 22761861, 27924024 and 3 more
- YIF1A: chromatin immunoprecipitation assay, inferred by curator [GTRD, ReMap, TRED]; PMID 29126285, 27924024, 17202159
- PHB1: chromatin immunoprecipitation assay, inferred by curator [GTRD, HTRI, ReMap, TFactS_via_DoRothea, TRED]; PMID 29126285, 11983916, 12695333, 22761861, 27924024, 17202159 and 1 more
- LMNA: chromatin immunoprecipitation assay, inferred by curator [GTRD, HTRI, ReMap, TRED]; PMID 29126285, 12695333, 27924024, 17202159, 22900683
- DGCR6: inferred by curator [TRED]; PMID 17202159
- ATF4: chromatin immunoprecipitation assay, inferred by curator [GTRD, HTRI, ReMap, TRED]; PMID 29126285, 12695333, 27924024, 17202159, 22900683
- TUSC2: chromatin immunoprecipitation assay, inferred by curator [GTRD, ReMap, TRED]; PMID 29126285, 27924024, 17202159
- RCC1: chromatin immunoprecipitation assay, inferred by curator [GTRD, HTRI, ReMap, TFactS_via_DoRothea, TRED, TRRUST]; PMID 29126285, 12695333, 22761861, 27924024, 17202159, 29087512 and 3 more
- CREBBP: chromatin immunoprecipitation assay, inferred by curator [GTRD, ReMap, TRRUST]; PMID 12776737, 29087512, 29126285, 27924024
- PPID: chromatin immunoprecipitation assay, inferred by curator [GTRD, HTRI, ReMap, TFactS_via_DoRothea, TRED]; PMID 29126285, 12695333, 11085504, 22761861, 27924024, 17202159 and 1 more
- CHEK2 (checkpoint kinase 2): chromatin immunoprecipitation assay, inferred by curator [GTRD, ReMap, TRRUST]; PMID 27924024, 29087512, 29126285, 23269272
- KCNH8: chromatin immunoprecipitation assay, inferred by curator [GTRD, ReMap, TRED]; PMID 29126285, 27924024, 17202159
- PPP2R1B: chromatin immunoprecipitation assay, inferred by curator [GTRD, ReMap, TRED]; PMID 29126285, 27924024, 17202159
- PFN1: chromatin immunoprecipitation assay, inferred by curator [GTRD, ReMap, TRED]; PMID 29126285, 27924024, 17202159
- TP53: chromatin immunoprecipitation assay, inferred by curator [GTRD, ReMap, TFactS_via_DoRothea, TRED, TRRUST]; PMID 8494784, 29126285, 19086036, 16107691, 22761861, 29087512 and 5 more
- PGK1: chromatin immunoprecipitation assay, inferred by curator [GTRD, ReMap, TRRUST]; PMID 29087512, 18809243, 29126285, 27924024
- NUP62: chromatin immunoprecipitation assay, inferred by curator [GTRD, ReMap, TRED]; PMID 29126285, 27924024, 17202159
- EPHX1: chromatin immunoprecipitation assay, inferred by curator [GTRD, HTRI, ReMap, TRED]; PMID 29126285, 12695333, 27924024, 17202159, 22900683
- ABCB6: chromatin immunoprecipitation assay, inferred by curator [GTRD, ReMap, TRED]; PMID 29126285, 27924024, 17202159
- BAG2: chromatin immunoprecipitation assay, inferred by curator [GTRD, ReMap, TRRUST]; PMID 29087512, 29126285, 27924024, 22146591
- UBE2L3: chromatin immunoprecipitation assay, inferred by curator [GTRD, TRED]; PMID 27924024, 17202159
- RGS16: chromatin immunoprecipitation assay, inferred by curator [GTRD, ReMap, TRED]; PMID 29126285, 27924024, 17202159
- GCFC2: chromatin immunoprecipitation assay, inferred by curator [GTRD, ReMap, TRED]; PMID 29126285, 27924024, 17202159
- GLA: chromatin immunoprecipitation assay, inferred by curator [GTRD, HTRI, ReMap, TRED]; PMID 29126285, 12695333, 27924024, 17202159, 22900683
- GALC: chromatin immunoprecipitation assay, inferred by curator [GTRD, ReMap, TRED]; PMID 29126285, 27924024, 17202159
- CLP1: chromatin immunoprecipitation assay, inferred by curator [GTRD, HTRI, ReMap, TRED]; PMID 29126285, 12747840, 27924024, 17202159, 22900683
- PRKCSH: chromatin immunoprecipitation array, chromatin immunoprecipitation assay, inferred by curator [GTRD, HTRI, ReMap, TRED]; PMID 29126285, 27924024, 18414489, 17202159, 22900683
- ETFDH: chromatin immunoprecipitation assay, inferred by curator [GTRD, ReMap, TRED]; PMID 29126285, 27924024, 17202159
- SRD5A1: chromatin immunoprecipitation assay, inferred by curator [GTRD, HTRI, IntAct_via_DoRothEA, ReMap, TRED]; PMID 29126285, 24234451, 12695333, 24951594, 27924024, 17202159 and 1 more
- SCOC (short coiled-coil protein): chromatin immunoprecipitation assay, inferred by curator [GTRD, ReMap, TRED]; PMID 29126285, 27924024, 17202159
- PMM2 (phosphomannomutase 2): chromatin immunoprecipitation assay, inferred by curator [GTRD, TRED]; PMID 27924024, 17202159
- MXD4: chromatin immunoprecipitation assay, inferred by curator [FANTOM4_via_DoRothEA, GTRD, ReMap]; PMID 16167342, 29126285, 27924024, 20211142
- RPL6: chromatin immunoprecipitation assay, inferred by curator [GTRD, IntAct_via_DoRothEA, ReMap, TFactS_via_DoRothea]; PMID 29126285, 24234451, 23217706, 11085504, 22761861, 27924024 and 1 more
- PSMA5: chromatin immunoprecipitation assay, inferred by curator [GTRD, ReMap, TRED]; PMID 29126285, 27924024, 17202159
- ZNF234: chromatin immunoprecipitation assay, inferred by curator [GTRD, HTRI, ReMap, TRED]; PMID 29126285, 12747840, 27924024, 17202159, 22900683
- CSF2RB: chromatin immunoprecipitation assay, inferred by curator [GTRD, ReMap, TRED]; PMID 29126285, 27924024, 17202159
- RPL22: chromatin immunoprecipitation assay, inferred by curator [GTRD, HTRI, ReMap, TFactS_via_DoRothea, TRED]; PMID 29126285, 12695333, 11085504, 22761861, 27924024, 17202159 and 1 more
- PSMD8: chromatin immunoprecipitation assay, inferred by curator [GTRD, ReMap, TRED]; PMID 29126285, 27924024, 17202159
- CFDP1: chromatin immunoprecipitation assay, inferred by curator [GTRD, ReMap, TRED]; PMID 29126285, 27924024, 17202159
- SRSF7: chromatin immunoprecipitation assay, inferred by curator [GTRD, ReMap, TRED]; PMID 29126285, 27924024, 17202159
- DKK1: chromatin immunoprecipitation assay, inferred by curator [GTRD, ReMap, TRRUST]; PMID 29126285, 17964517, 20697356, 27924024, 29087512
- YBX3: chromatin immunoprecipitation assay, inferred by curator [GTRD, HTRI, ReMap, TFactS_via_DoRothea, TRED]; PMID 29126285, 12747840, 22761861, 27924024, 17202159, 22900683
- UQCRC2: chromatin immunoprecipitation assay, inferred by curator [GTRD, ReMap, TRED]; PMID 29126285, 27924024, 17202159
- STMN1: chromatin immunoprecipitation assay, inferred by curator [GTRD, HTRI, ReMap, TRED]; PMID 29126285, 12695333, 27924024, 17202159, 22900683
- CDC25B: chromatin immunoprecipitation assay, inferred by curator [GTRD, ReMap, TRED]; PMID 29126285, 27924024, 17202159
- ARPP19 (cAMP regulated phosphoprotein 19): chromatin immunoprecipitation assay, inferred by curator [GTRD, TRED]; PMID 27924024, 17202159
- KRAS: chromatin immunoprecipitation assay, inferred by curator [GTRD, ReMap, TRRUST]; PMID 29126285, 29087512, 21252116, 27924024
- FLOT2: chromatin immunoprecipitation assay, inferred by curator [GTRD, ReMap, TRED]; PMID 29126285, 27924024, 17202159
- EPM2A: chromatin immunoprecipitation assay, inferred by curator [GTRD, ReMap, TRED]; PMID 29126285, 27924024, 17202159
- ACOX1: chromatin immunoprecipitation assay, inferred by curator [GTRD, HTRI, ReMap, TRED]; PMID 29126285, 12695333, 27924024, 17202159, 22900683
- YY1: chromatin immunoprecipitation assay, inferred by curator [GTRD, ReMap, TRED]; PMID 29126285, 27924024, 17202159
- OGA: chromatin immunoprecipitation assay, inferred by curator [GTRD, ReMap, TRED]; PMID 29126285, 27924024, 17202159
- COPS3: chromatin immunoprecipitation assay, inferred by curator [GTRD, ReMap, TRED]; PMID 29126285, 27924024, 17202159
- CACNB1: chromatin immunoprecipitation assay, inferred by curator [GTRD, ReMap, TRED]; PMID 29126285, 27924024, 17202159
- ETFB: chromatin immunoprecipitation assay, inferred by curator [GTRD, ReMap, TRED]; PMID 29126285, 27924024, 17202159
- AHSG: chromatin immunoprecipitation assay, inferred by curator [GTRD, HTRI, TRED]; PMID 17202159, 27924024, 12695333, 22900683
- TCIRG1: chromatin immunoprecipitation assay, inferred by curator [GTRD, HTRI, ReMap, TRED]; PMID 29126285, 12695333, 27924024, 17202159, 22900683
- VAMP1: chromatin immunoprecipitation assay, inferred by curator [GTRD, ReMap, TRED]; PMID 29126285, 27924024, 17202159
- GPR4: chromatin immunoprecipitation assay, inferred by curator [GTRD, HTRI, ReMap, TRED]; PMID 29126285, 12695333, 27924024, 17202159, 22900683
- PKP1: chromatin immunoprecipitation assay, inferred by curator [GTRD, HTRI, ReMap, TRED]; PMID 29126285, 12695333, 27924024, 17202159, 22900683
- SRSF1: chromatin immunoprecipitation array, chromatin immunoprecipitation assay, inferred by curator [GTRD, HTRI, ReMap, TFactS_via_DoRothea, TRED, TRRUST]; PMID 29126285, 12747840, 22761861, 22545246, 27924024, 18414489 and 3 more
- CDK6: chromatin immunoprecipitation assay, inferred by curator [GTRD, KEGG_via_DoRothEA, ReMap, TRED, TRRUST]; PMID 29126285, 27899662, 27924024, 17202159, 22395148, 29087512
- TPP2: chromatin immunoprecipitation assay, inferred by curator [GTRD, ReMap, TRED]; PMID 29126285, 27924024, 17202159
- CAPZA1: chromatin immunoprecipitation assay, inferred by curator [GTRD, ReMap, TRED]; PMID 29126285, 27924024, 17202159
- PTP4A1: chromatin immunoprecipitation assay, inferred by curator [GTRD, ReMap, TRED]; PMID 29126285, 27924024, 17202159
- FGF9: chromatin immunoprecipitation assay, inferred by curator [GTRD, HTRI, ReMap, TRED]; PMID 29126285, 12747840, 27924024, 17202159, 22900683
- EIF5A2: chromatin immunoprecipitation assay, inferred by curator [GTRD, HTRI, ReMap, TRED]; PMID 29126285, 12695333, 27924024, 17202159, 22900683
- RECQL: chromatin immunoprecipitation assay, inferred by curator [GTRD, ReMap, TRED]; PMID 29126285, 27924024, 17202159
- DKC1: chromatin immunoprecipitation assay, inferred by curator [GTRD, HTRI, ReMap, TRED]; PMID 29126285, 12695333, 27924024, 17202159, 22900683
- CDK11B: chromatin immunoprecipitation array, chromatin immunoprecipitation assay, inferred by curator [GTRD, HTRI, ReMap, TFactS_via_DoRothea]; PMID 29126285, 11983916, 22761861, 27924024, 18414489, 22900683
- TNFRSF8: chromatin immunoprecipitation assay, inferred by curator [GTRD, HTRI, ReMap, TRED]; PMID 29126285, 12695333, 27924024, 17202159, 22900683
- POLB: chromatin immunoprecipitation assay, inferred by curator [GTRD, HTRI, ReMap, TRED]; PMID 29126285, 12695333, 27924024, 17202159, 22900683
- CALD1 (caldesmon 1): chromatin immunoprecipitation assay, inferred by curator [GTRD, ReMap, TRRUST]; PMID 29126285, 27924024, 10931841, 29087512, 17706770
- MKNK1: chromatin immunoprecipitation assay, inferred by curator [GTRD, ReMap, TRED]; PMID 29126285, 27924024, 17202159
- DDB1: chromatin immunoprecipitation assay, inferred by curator [GTRD, ReMap, TRED]; PMID 29126285, 27924024, 17202159
- TOPBP1: chromatin immunoprecipitation assay, inferred by curator [GTRD, ReMap, TRED]; PMID 29126285, 27924024, 17202159
- SMARCAD1: chromatin immunoprecipitation assay, inferred by curator [GTRD, HTRI, ReMap, TRED]; PMID 29126285, 12747840, 27924024, 17202159, 22900683
- PTMA: chromatin immunoprecipitation assay, inferred by curator [GTRD, HTRI, ReMap, TRED]; PMID 29126285, 12695333, 27924024, 17202159, 22900683
- HSPA4: chromatin immunoprecipitation assay, inferred by curator [GTRD, ReMap, TFactS_via_DoRothea, TRED, TRRUST]; PMID 29126285, 22761861, 29087512, 27924024, 17202159, 1562593 and 1 more
- PPP2CA: chromatin immunoprecipitation assay, inferred by curator [GTRD, ReMap, TRED]; PMID 29126285, 27924024, 17202159
- LBR: chromatin immunoprecipitation assay, inferred by curator [GTRD, HTRI, ReMap, TRED]; PMID 29126285, 12695333, 27924024, 17202159, 22900683
- HLA-E: inferred by curator [TRRUST]; PMID 8206526, 29087512
- STOM: chromatin immunoprecipitation assay, inferred by curator [GTRD, ReMap, TRED]; PMID 29126285, 27924024, 17202159
- DCAF8 (DDB1 and CUL4 associated factor 8): chromatin immunoprecipitation assay, inferred by curator [GTRD, ReMap, TRED]; PMID 29126285, 27924024, 17202159
- ZMPSTE24: chromatin immunoprecipitation assay, inferred by curator [GTRD, ReMap, TRED]; PMID 29126285, 27924024, 17202159
- ARL6IP5: chromatin immunoprecipitation assay, inferred by curator [GTRD, ReMap, TRED]; PMID 29126285, 27924024, 17202159
- PBK: chromatin immunoprecipitation assay, inferred by curator [GTRD, ReMap, TRED]; PMID 29126285, 27924024, 17202159
- THBS1: chromatin immunoprecipitation assay, inferred by curator [GTRD, ReMap, TFactS_via_DoRothea]; PMID 22761861, 29126285, 27924024, 14519204
- SURF1: chromatin immunoprecipitation assay, inferred by curator [GTRD, ReMap, TRRUST]; PMID 29087512, 10858544, 29126285, 27924024
- ATP6V1G2: chromatin immunoprecipitation assay, inferred by curator [GTRD, HTRI, ReMap, TRED]; PMID 29126285, 12747840, 27924024, 17202159, 22900683
- NAGPA: chromatin immunoprecipitation assay, inferred by curator [GTRD, ReMap, TRED]; PMID 29126285, 27924024, 17202159
- RPL23: chromatin immunoprecipitation assay, inferred by curator [GTRD, IntAct_via_DoRothEA, ReMap, TFactS_via_DoRothea]; PMID 29126285, 24234451, 23217706, 11085504, 22761861, 27924024 and 1 more
- MNX1: chromatin immunoprecipitation assay, inferred by curator [GTRD, HTRI, ReMap, TRED]; PMID 29126285, 12695333, 27924024, 17202159, 22900683
- ARRB2 (arrestin beta 2): chromatin immunoprecipitation assay, inferred by curator [GTRD, ReMap, TRED]; PMID 29126285, 27924024, 17202159
- DCTN3: chromatin immunoprecipitation assay, inferred by curator [GTRD, ReMap, TRED]; PMID 29126285, 27924024, 17202159
- PDCD10: chromatin immunoprecipitation assay, inferred by curator [GTRD, ReMap, TRED]; PMID 29126285, 27924024, 17202159
- VAMP2: chromatin immunoprecipitation assay, inferred by curator [GTRD, HTRI, ReMap, TRED]; PMID 29126285, 12695333, 27924024, 17202159, 22900683
- UNG: chromatin immunoprecipitation assay, inferred by curator [GTRD, ReMap, TFactS_via_DoRothea]; PMID 22761861, 29126285, 27924024, 9490791
- MTOR (mechanistic target of rapamycin kinase): chromatin immunoprecipitation assay, inferred by curator [GTRD, ReMap, TRED]; PMID 29126285, 27924024, 17202159
- HNRNPDL: chromatin immunoprecipitation assay, inferred by curator [GTRD, HTRI, ReMap, TRED]; PMID 29126285, 12695333, 27924024, 17202159, 22900683
- TYK2 (tyrosine kinase 2): chromatin immunoprecipitation assay, inferred by curator [GTRD, ReMap, TRED]; PMID 29126285, 27924024, 17202159
- CLUH: chromatin immunoprecipitation assay, inferred by curator [DoRothEA, GTRD, ReMap]; PMID 31340985, 12145275, 29126285, 27924024
- CDCA7: chromatin immunoprecipitation assay, inferred by curator [GTRD, ReMap, TRRUST]; PMID 16580749, 29087512, 29126285, 27924024
- RPS5: chromatin immunoprecipitation assay, inferred by curator [GTRD, ReMap, TRED]; PMID 29126285, 27924024, 17202159
- CYP3A4: inferred by curator [TRRUST]; PMID 14575816, 29087512
- UXT (ubiquitously expressed prefoldin like chaperone): chromatin immunoprecipitation assay, inferred by curator [GTRD, HTRI, ReMap, TFactS_via_DoRothea, TRED]; PMID 29126285, 12747840, 22761861, 27924024, 17202159, 22900683
- MFNG: chromatin immunoprecipitation assay, inferred by curator [GTRD, ReMap, TRED]; PMID 29126285, 27924024, 17202159
- PPP1R7: chromatin immunoprecipitation assay, inferred by curator [GTRD, HTRI, ReMap, TRED]; PMID 29126285, 12695333, 27924024, 17202159, 22900683
- KIF11: chromatin immunoprecipitation assay, inferred by curator [GTRD, ReMap, TRED]; PMID 29126285, 27924024, 17202159
- CEACAM5: chromatin immunoprecipitation assay, inferred by curator [HTRI, ReMap, TRED]; PMID 29126285, 17202159, 12695333, 22900683
- DCK: chromatin immunoprecipitation assay, inferred by curator [GTRD, HTRI, TRED]; PMID 17202159, 27924024, 12695333, 22900683
- IFNA1: inferred by curator [TRRUST]; PMID 29087512, 16270532
- TMF1: chromatin immunoprecipitation assay, inferred by curator [GTRD, ReMap, TRED]; PMID 29126285, 27924024, 17202159
- NOD1: chromatin immunoprecipitation assay, inferred by curator [GTRD, HTRI, ReMap, TRED]; PMID 29126285, 12695333, 27924024, 17202159, 22900683
- CEBPA: chromatin immunoprecipitation assay, inferred by curator [GTRD, HTRI, ReMap, TRED, TRRUST]; PMID 15867211, 29126285, 12032779, 12695333, 27924024, 19259613 and 4 more
- CEBPZ: chromatin immunoprecipitation assay, inferred by curator [GTRD, ReMap, TRED]; PMID 29126285, 27924024, 17202159
- CCHCR1: chromatin immunoprecipitation assay, inferred by curator [GTRD, ReMap, TRED]; PMID 29126285, 27924024, 17202159
